Organism: Homo sapiens
Source: Harmonizome dataset Hub Proteins Protein-Protein Interactions
Set type: hub protein
Association: protein-hub protein associations from aggregated protein-protein interaction data
Measurement: association by data aggregation

Genes (122):
- AKAP17A (A-kinase anchoring protein 17A)
- AP2A1 (adaptor related protein complex 2 subunit alpha 1)
- AP2B1 (adaptor related protein complex 2 subunit beta 1)
- ARMC8 (armadillo repeat containing 8)
- BCLAF1 (BCL2 associated transcription factor 1)
- C1orf35 (chromosome 1 open reading frame 35)
- CACTIN (cactin, spliceosome C complex subunit)
- CCNL2 (cyclin L2)
- CDK11A (cyclin dependent kinase 11A)
- CDK11B (cyclin dependent kinase 11B)
- CPSF2 (cleavage and polyadenylation specific factor 2)
- CPSF6 (cleavage and polyadenylation specific factor 6)
- CSNK2A1 (casein kinase 2 alpha 1)
- CSNK2A2 (casein kinase 2 alpha 2)
- CSNK2B (casein kinase 2 beta)
- DDX20 (DEAD-box helicase 20)
- DDX23 (DEAD-box helicase 23)
- DDX24 (DEAD-box helicase 24)
- DDX41 (DEAD-box helicase 41)
- DHX38 (DEAH-box helicase 38)
- DST (dystonin)
- DVL2 (dishevelled segment polarity protein 2)
- EFTUD2 (elongation factor Tu GTP binding domain containing 2)
- ERH (ERH mRNA splicing and mitosis factor)
- FGD2 (FYVE, RhoGEF and PH domain containing 2)
- GEMIN4 (gem nuclear organelle associated protein 4)
- GEMIN5 (gem nuclear organelle associated protein 5)
- GID8 (GID complex subunit 8 homolog)
- GPATCH8 (G-patch domain containing 8)
- GSK3B (glycogen synthase kinase 3 beta)
- HOXD4 (homeobox D4)
- HTRA2 (HtrA serine peptidase 2)
- KHK (ketohexokinase)
- LUC7L (LUC7 like)
- LUC7L2 (LUC7 like 2, pre-mRNA splicing factor)
- LUC7L3 (LUC7 like 3 pre-mRNA splicing factor)
- MAGOH (mago homolog, exon junction complex subunit)
- MAP1LC3A (microtubule associated protein 1 light chain 3 alpha)
- MED19 (mediator complex subunit 19)
- MKLN1 (muskelin 1)
- MTREX (Mtr4 exosome RNA helicase)
- MYO18A (myosin XVIIIA)
- NFKBIL1 (NFKB inhibitor like 1)
- NKAP (NFKB activating protein)
- NKTR (natural killer cell triggering receptor)
- NRDE2 (NRDE-2, necessary for RNA interference, domain containing)
- NUDT21 (nudix hydrolase 21)
- NXF1 (nuclear RNA export factor 1)
- P4HB (prolyl 4-hydroxylase subunit beta)
- PCBP3 (poly(rC) binding protein 3)
- PFDN1 (prefoldin subunit 1)
- PGAM5 (PGAM family member 5, mitochondrial serine/threonine protein phosphatase)
- PIN1 (peptidylprolyl cis/trans isomerase, NIMA-interacting 1)
- PIP4K2B (phosphatidylinositol-5-phosphate 4-kinase type 2 beta)
- PNN (pinin, desmosome associated protein)
- PPIG (peptidylprolyl isomerase G)
- PRP4K (pre-mRNA processing factor kinase PRP4K)
- PRPF3 (pre-mRNA processing factor 3)
- PRPF4 (pre-mRNA splicing tri-snRNP complex factor PRPF4)
- PRPF40A (pre-mRNA processing factor 40A)
- PRPF6 (pre-mRNA processing factor 6)
- PRPF8 (pre-mRNA processing factor 8)
- PSME3 (proteasome activator subunit 3)
- PUF60 (poly(U) binding splicing factor 60)
- RANBP10 (RAN binding protein 10)
- RANBP9 (RAN binding protein 9)
- RARS1 (arginyl-tRNA synthetase 1)
- RBM25 (RNA binding motif protein 25)
- RBM39 (RNA binding motif protein 39)
- RBM42 (RNA binding motif protein 42)
- RBM8A (RNA binding motif protein 8A)
- RPS26 (ribosomal protein S26)
- SAP18 (Sin3A associated protein 18)
- SART1 (spliceosome associated factor 1, recruiter of U4/U6.U5 tri-snRNP)
- SART3 (spliceosome associated factor 3, U4/U6 recycling protein)
- SF3A2 (splicing factor 3a subunit 2)
- SF3B1 (splicing factor 3b subunit 1)
- SF3B2 (splicing factor 3b subunit 2)
- SF3B3 (splicing factor 3b subunit 3)
- SFSWAP (splicing factor SWAP)
- SMN1 (survival of motor neuron 1, telomeric)
- SMN2 (survival of motor neuron 2, centromeric)
- SNIP1 (Smad nuclear interacting protein 1)
- SNRNP200 (small nuclear ribonucleoprotein U5 subunit 200)
- SNRNP70 (small nuclear ribonucleoprotein U1 subunit 70)
- SNRPA (small nuclear ribonucleoprotein polypeptide A)
- SNRPB2 (small nuclear ribonucleoprotein polypeptide B2)
- SNRPG (small nuclear ribonucleoprotein polypeptide G)
- SNX9 (sorting nexin 9)
- SREK1 (splicing regulatory glutamic acid and lysine rich protein 1)
- SRP54 (signal recognition particle 54)
- SRPK1 (SRSF protein kinase 1)
- SRPK2 (SRSF protein kinase 2)
- SRRM1 (serine and arginine repetitive matrix 1)
- SRRM2 (serine/arginine repetitive matrix 2)
- SRRT (serrate, RNA effector molecule)
- SRSF1 (serine and arginine rich splicing factor 1)
- SRSF11 (serine and arginine rich splicing factor 11)
- SRSF2 (serine and arginine rich splicing factor 2)
- SRSF4 (serine and arginine rich splicing factor 4)
- SRSF6 (serine and arginine rich splicing factor 6)
- SRSF7 (serine and arginine rich splicing factor 7)
- STRAP (serine/threonine kinase receptor associated protein)
- THRAP3 (thyroid hormone receptor associated protein 3)
- TRA2B (transformer 2 beta homolog)
- TRIP6 (thyroid hormone receptor interactor 6)
- U2AF1 (U2 small nuclear RNA auxiliary factor 1)
- U2AF2 (U2 small nuclear RNA auxiliary factor 2)
- UBQLN4 (ubiquilin 4)
- UPF1 (UPF1 RNA helicase and ATPase)
- UPF2 (UPF2 regulator of nonsense mediated mRNA decay)
- UPF3A (UPF3A regulator of nonsense mediated mRNA decay)
- UPF3B (UPF3B regulator of nonsense mediated mRNA decay)
- USP7 (ubiquitin specific peptidase 7)
- WDR26 (WD repeat domain 26)
- WDR33 (WD repeat domain 33)
- YWHAB (tyrosine 3-monooxygenase/tryptophan 5-monooxygenase activation protein beta)
- YWHAG (tyrosine 3-monooxygenase/tryptophan 5-monooxygenase activation protein gamma)
- YWHAZ (tyrosine 3-monooxygenase/tryptophan 5-monooxygenase activation protein zeta)
- ZC3H18 (zinc finger CCCH-type containing 18)
- ZFP91 (ZFP91 zinc finger protein, atypical E3 ubiquitin ligase)
- ZNF490 (zinc finger protein 490)

Gene set: RNPS1
RNA binding protein S1, serine-rich domain. This gene encodes a protein that is part of a post-splicing multiprotein complex involved in both mRNA nuclear export and mRNA surveillance. mRNA surveillance detects exported mRNAs with truncated open reading frames and initiates nonsense-mediated mRNA decay (NMD). When translation ends upstream from the last exon-exon junction, this triggers NMD to degrade mRNAs containing premature stop codons. This protein binds to the mRNA and remains bound after nuclear export, acting as a nucleocytoplasmic shuttling protein. This protein contains many serine residues. Several transcript variants encoding different isoforms have been found for this gene. [provided by RefSeq, Nov 2013] (NCBI Entrez Gene Database, 10921)
Link: http://www.ncbi.nlm.nih.gov/gene/10921
